# epithelial cell development

Organism: Homo sapiens
Source: Gene Ontology annotations
Aspect: biological process
Evidence codes: IDA direct assay

The process whose specific outcome is the progression of an epithelial cell over time, from its formation to the mature structure. An epithelial cell is a cell usually found in a two-dimensional sheet with a free surface.

Genes annotated directly (1):
- STX2 (syntaxin 2): involved in, IDA PMID:1581962

Further genes annotated to more specific terms (108):
- ABCA12 (ATP binding cassette subfamily A member 12)
- ABI2 (abl interactor 2)
- ACTA2 (actin alpha 2, smooth muscle)
- ADAM7 (ADAM metallopeptidase domain 7)
- AFDN (afadin, adherens junction formation factor)
- AMOTL2 (angiomotin like 2)
- ATF4 (activating transcription factor 4)
- BFSP1 (beaded filament structural protein 1)
- BMP4 (bone morphogenetic protein 4)
- BMP5 (bone morphogenetic protein 5)
- BMP6 (bone morphogenetic protein 6)
- CCDC88C (coiled-coil and HOOK domain protein 88C)
- CDH2 (cadherin 2)
- CDH5 (cadherin 5)
- CDK6 (cyclin dependent kinase 6)
- CDSN (corneodesmosin)
- CLDN1 (claudin 1)
- CLDN3 (claudin 3)
- COL18A1 (collagen type XVIII alpha 1 chain)
- CUL3 (cullin 3)
- DACT2 (dishevelled binding antagonist of beta catenin 2)
- DLL1 (delta like canonical Notch ligand 1)
- DSP (desmoplakin)
- EFNA5 (ephrin A5)
- EPHA2 (EPH receptor A2)
- EXPH5 (exophilin 5)
- EZR (ezrin)
- F11R (F11 receptor)
- F2RL1 (F2R like trypsin receptor 1)
- FER (FER tyrosine kinase)
- FLNA (filamin A)
- FOXJ1 (forkhead box J1)
- FOXP3 (forkhead box P3)
- GATA1 (GATA binding protein 1)
- GRHL2 (grainyhead like transcription factor 2)
- GSTM3 (glutathione S-transferase mu 3)
- HPSE (heparanase)
- ICAM1 (intercellular adhesion molecule 1)
- IFT22 (intraflagellar transport 22)
- IFT27 (intraflagellar transport 27)
- IL6ST (interleukin 6 cytokine family signal transducer)
- IQGAP1 (IQ motif containing GTPase activating protein 1)
- JAG1 (jagged canonical Notch ligand 1)
- KCTD10 (potassium channel tetramerization domain containing 10)
- KDF1 (keratinocyte differentiation factor 1)
- LUZP1 (leucine zipper protein 1)
- MAGI1 (membrane associated guanylate kinase, WW and PDZ domain containing 1)
- MAGI2 (membrane associated guanylate kinase, WW and PDZ domain containing 2)
- MARVELD2 (MARVEL domain containing 2)
- MET (MET proto-oncogene, receptor tyrosine kinase)
- MIR541 (microRNA 541)
- MSN (moesin)
- MYADM (myeloid associated differentiation marker)
- MYO1E (myosin IE)
- NKX6-1 (NK6 homeobox 1)
- NOTCH1 (notch receptor 1)
- NOTCH2 (notch receptor 2)
- NPHS1 (NPHS1 adhesion molecule, nephrin)
- NPHS2 (NPHS2 stomatin family member, podocin)
- NR5A2 (nuclear receptor subfamily 5 group A member 2)
- NTRK1 (neurotrophic receptor tyrosine kinase 1)
- PAX6 (paired box 6)
- PDE2A (phosphodiesterase 2A)
- PDE4D (phosphodiesterase 4D)
- PDGFB (platelet derived growth factor subunit B)
- PDPK1 (3-phosphoinositide dependent protein kinase 1)
- PECAM1 (platelet and endothelial cell adhesion molecule 1)
- PKHD1 (PKHD1 ciliary IPT domain containing fibrocystin/polyductin)
- PLEC (plectin)
- PODXL (podocalyxin like)
- POF1B (POF1B actin binding protein)
- PPP1R16B (protein phosphatase 1 regulatory subunit 16B)
- PROX1 (prospero homeobox 1)
- PROX2 (prospero homeobox 2)
- RAB13 (RAB13, member RAS oncogene family)
- RAB25 (RAB25, member RAS oncogene family)
- RAP1A (RAP1A, member of RAS oncogene family)
- RAP1B (RAP1B, member of RAS oncogene family)
- RAP1BL (RAP1B like (pseudogene))
- RAP2C (RAP2C, member of RAS oncogene family)
- RAPGEF1 (Rap guanine nucleotide exchange factor 1)
- RAPGEF2 (Rap guanine nucleotide exchange factor 2)
- RAPGEF3 (Rap guanine nucleotide exchange factor 3)
- RDX (radixin)
- RFX3 (regulatory factor X3)
- RILPL1 (Rab interacting lysosomal protein like 1)
- RILPL2 (Rab interacting lysosomal protein like 2)
- ROBO4 (roundabout guidance receptor 4)
- ROS1 (ROS proto-oncogene 1, receptor tyrosine kinase)
- SCX (scleraxis bHLH transcription factor)
- SIPA1L3 (signal induced proliferation associated 1 like 3)
- SIX3 (SIX homeobox 3)
- SOX18 (SRY-box transcription factor 18)
- SOX8 (SRY-box transcription factor 8)
- SOX9 (SRY-box transcription factor 9)
- SPINT2 (serine peptidase inhibitor, Kunitz type 2)
- SRC (SRC proto-oncogene, non-receptor tyrosine kinase)
- STC1 (stanniocalcin 1)
- TJP1 (tight junction protein 1)
- TJP2 (tight junction protein 2)
- TJP3 (tight junction protein 3)
- TMEM79 (transmembrane protein 79)
- TMOD1 (tropomodulin 1)
- VSIG1 (V-set and immunoglobulin domain containing 1)
- WNT5B (Wnt family member 5B)
- WNT7A (Wnt family member 7A)
- WNT7B (Wnt family member 7B)
- YAP1 (Yes1 associated transcriptional regulator)

Identifier: GO:0002064
Parent terms: is a cell development; part of epithelial cell differentiation
Child terms with annotated genes: endothelial cell development (39); columnar/cuboidal epithelial cell development (4); epithelial cell maturation (4); pancreatic A cell development (1); type B pancreatic cell development (10); keratinocyte development (7); epithelial cell morphogenesis (20); Sertoli cell development (9); lens fiber cell development (11); glomerular mesangial cell development (3); glomerular epithelial cell development (9)
